Bacillus thermotolerans: curated Gene Ontology annotations
Source: UniProt-GOA
Evidence codes: EXP inferred from experiment; IDA direct assay

encapsulin nanocompartment (cellular component, GO:0140737)
- IMEF (Ferritin-like protein): located in, IDA PMID:31194509; located in, EXP PMID:31282860
- enc (Type 1 encapsulin shell protein): located in, IDA PMID:31194509; located in, EXP PMID:31282860
- fer (Ferredoxin): located in, IDA PMID:28263314

ferroxidase activity (molecular function, GO:0004322)
- IMEF: enables, IDA PMID:31194509; enables, EXP PMID:31282860
